Gene set: OVKATE (part 1 of 2)
Species: Homo sapiens
Database: Harmonizome dataset CCLE Cell Line Gene CNV Profiles
Description: Human ovarian carcinoma cell line from serous papillary adenocarcinoma. (BRENDA Tissue and Enzyme Source Ontology, BTO_0003503)
Set type: cell line
Association: gene-cell line associations by copy number variation of gene across cell lines
Measurement: copy number variation by microarray

High copy number (2286):
FSD1L, TAL2, FKTN, TMEM38B, DIP2C-AS1, MIR5699, IDI1, IDI2-AS1, IDI2, GTPBP4, LINC00200, WDR37, TMEM268, ATP6V1G1, WHRN, TNFSF8, LINC00700, TNC, ADARB2-AS1, PITRM1-AS1, PITRM1, KLF6, KIF12, AMBP, MIR455,
AKNA, ZNF618, POLE3, ALAD, HDHD3, BSPRY, RGS3, ZFP37, C9orf43, ORM2, ECHDC3, USP6NL, LINC00710, SFTA1P, CELF2-AS2, UPF2, PRKCQ-AS1, PROSER2-AS1, PROSER2, SFMBT2, ITIH5, PRKCQ, RPP38, RPP38-DT, ACBD7,
OLAH, PPIAP30, MINDY3, ARL5B, ST8SIA6-AS1, HACD1, NSUN6, SLC39A12-AS1, TRDMT1, CUBN, VIM, SLC39A12, FBH1, ANKRD16, IL15RA, MIR3155B, MIR3155A, LOC399715, RBM17, GDI2, IL2RA, HSDL2, CACNB2, SUSD1, PFKFB3,
GNG10, MIR4668, SHOC1, DNAJC25, DNAJC25-GNG10, SLC46A2, NMT2, FAM171A1, ITGA8, SNORA70C, TRIM32, INIP, SDHAP2, MIR570, SLC31A2, FKBP15, PRPF4, RNF183, WDR31, FAM225A, FAM225B, UGCG, COL27A1, PFKP, TUBB8,
CDC26, TNFSF15, TLR4, PHOSPHO2-KLHL23, KLHL23, PPP3R2, RNF20, CYLC2, NUDT5, MIR4480, LOC283070, SMC2, PGAP4, BAAT, ZNF189, MRPL50, ALDOB, PLPPR1, OR13D1, LOC286367, OR13C9, NIPSNAP3A, NIPSNAP3B, OR13C4, OR13C3,
OR13C8, OR13F1, LOC100505478, BRINP1, OPTN, PHYH, CDNF, SUV39H2, MCM10, UCMA, HSPA14, PRPF18, BEND7, MIR1265, DCLRE1C, KLF4, RAD23B, ZNF462, ACTL7B, ACTL7A, MIR32, ABITRAM, FRRS1L, TMEM245, CTNNAL1,
ELP1, EPB41L4B, LINC00474, PALM2AKAP2, FRMD4A, CALML5, UCN3, CALML3, TUBAL3, NET1, AKR1C8, TASOR2, ASB13, DELEC1, AKR1C3, ZMYND11, HELQ, MRPS18C, ABRAXAS1, GRIN3A, ITIH2, KIN, ATP5F1C, TAF3, GATA3-AS1,
GATA3, MIR147A, AKR1E2, LINC00705, MANCR, AKR1C6P, KIAA1958, CELF2, CSRNP3, B4GALT5, ST8SIA6, RSU1, PTPN3, DIP2C, MUSK, LPAR1, LINC02210, LOC644172, ARF2P, LINC00707, LRRC37A5P, LRRC37A4P, OR1L4, OR1J4, OR1B1,
OR1J2, OR1J1, OR1L8, OR1L3, OR1Q1, OR1N2, OR1N1, SNORD90, PDCL, OR5C1, OR1K1, PTGS1, OR1L1, RC3H2, ZBTB26, MIR600HG, ZBTB6, MIR600, STRBP, OR1L6, MIR601, CRB2, GPR21, RABGAP1, AKR1C2,
LHX6, MRRF, RBM18, MORN5, MIR4478, AKR1C1, DAB2IP, SNX30, NDUFA8, RND3, ARL5A, SPPL2C, ASTN2-AS1, MAPT-IT1, MAPT-AS1, PAPPA, HEXIM1, HEXIM2, SLC31A1, LYPD6, PTBP3, FLJ36777, GRPEL1, MYO3B, TADA2B,
LOC100129931, CFAP184, MIR4798, MIR4454, LINC01124, SP5, GAD1, GORASP2, DCAF17, METTL8, SSB, METTL5, TBC1D14, AKR1C4, LOC650293, HMX1, C5, CDC123, CCDC3, CAMK1D, UBTF, TMUB2, SLC4A1, ATXN7L3, LARP4B,
HROB, ASB16-AS1, ASB16, FAM107B, MEIG1, GGTA1P, C9orf152, STAM2, TXN, TXNDC8, CACNB4, STH, EVX2, HOXD13, FBXW2, LOC100288842, PSMD5, CUTALP, MMADHC, TRAF1, PHF19, CNTRL, RAB14, AFAP1-AS1, CHRNA1,
CHN1, WIPF1, PLXDC2, PSAPL1, OR2K2, ZNF483, ECPAS, SCRN3, CIRSR, SP9, LINC01305, SP3, GPR155, OLA1, ARHGAP27, LOC285484, WFS1, JAKMIP1, MIR378D1, ITGA2B, GRN, FAM171A2, MUC20, RIF1, MIR4773-2,
MIR4773-1, NMI, TNFAIP6, RBM43, TTLL11, HTRA3, SH3TC1, ACBD4, NEB, DENND1A, LYPD6B, FMNL1, ITGA6, SLC25A39, RAPGEF4-AS1, PDK1, RAPGEF4, MRFAP1L1, BLOC1S4, S100P, AFAP1, CYBRD1, TLK1, UBR3, OR13C5,
ABCA1, SEPHS1, STOM, GSN, LINC00701, MIR4274, PRPF40A, MEGF9, CDK5RAP2, GPR78, TRMT44, IFT70A, ACOX3, IFT70B, LINC01116, MIR1246, HOXD4, HOXD1, HOXD3, MIR10B, HAGLR, MTX2, LNPK, HOXD8, HOXD9,
HOXD-AS2, HOXD12, HOXD10, HOXD11, ATF2, MIR933, ATP5MC3, PTGR1, SVEP1, EVC, LINC01587, EVC2, MAP3K14, GPATCH8, FZD2, CRHR1, NMT1, LYAR, TMEM128, ZBTB49, NSG1, STX18, CYTL1, MSX1, STX18-AS1,
MAN2B2, MRFAP1, ABLIM2, PPP2R2C, KIF5C, SPATA32, MAP3K14-AS1, HDAC5, EPC2, MIR3138, CDCA7, MAP3K20-AS1, RUNDC3A, MAP3K20, HIGD1B, EFTUD2, GJC1, KIF18B, C1QL1, GFAP, DNAAF19, LOC93622, MB21D2, SLC2A9, DYNC1I2,
SLC25A12, DRD5, MIR548I2, MTVR2, DGKE, MIR3614, OR13C2, TRIM25, ARL6IP6, STAM, DLX1, DLX2, METAP1D, COIL, C17orf67, FMNL2, HAT1, CPZ, OR2T11, USP17L30, USP17L21, USP17L28, USP17L22, USP17L20, USP17L5,
USP17L29, USP17L26, USP17L27, USP17L24, USP17L25, USP17L19, USP17L17, USP17L15, USP17L13, USP17L12, USP17L11, USP17L10, USP17L18, USP17L9P, USP17L6P, CRMP1, DCAKD, CUEDC1, MRPS23, DBF4B, ADAM11, PLEKHM1, VEZF1, SRSF1, SCPEP1,
OTOP1, LOC100130691, MIR3128, C1QL3, AKAP1, WDR1, LPO, MPO, OR4D1, OR4D2, EPX, MSX2P1, MKS1, NR4A2, HNRNPA3, KIAA0232, NFE2L2, TTN, TTN-AS1, CCDC141, FKBP7, PJVK, PRKRA, RBM45, OSBPL6,
RNF126P1, NOG, ANKFN1, DYNLL2, SUPT4H1, SORCS2, PCTP, AGPS, MAPT, PDE11A, ZNF883, TRA2B, IGF2BP2-AS1, SLC44A1, DGKG, CCDC43, MEIOC, LOC253573, TSPOAP1, MIR142, MIR4736, OR2T10, ETV5, GPD2, PTER,
PLCD3, RNF4, CFAP99, MAP3K13, LOC100133461, ADRA2C, PLEKHA3, MRPL45P2, NMRAL2P, DEFB131A, LRPAP1, HGFAC, TMEM100, LINC00955, ADIPOQ-AS1, FAM86EP, RASEF, MARCHF7, CD302, MXD4, HAUS3, MIR4800, ZFYVE28, IGF2BP2, CTBP1-DT,
LOC100130872, CTBP1, TMED11P, TSPOAP1-AS1, RPRM, LOC100144595, EHHADH-AS1, EHHADH, SENP2, WDSUB1, ERMN, TLE4, MYL4, ADIPOQ, SNORD2, KNG1, TMEM41A, LIPH, SLC75A1, NOP14-AS1, NOP14, ADD1, HTT-AS, GRK4, ACVR1C,
RNF212, MMD, LRRC37A3, ZNF876P, TMEM175, WNT3, RPRML, WNT9B, MIR5089, GOSR2, B3GALNT1, GAK, TOM1L1, COX11, ZNF141, ZNF721, GRB14, PIGG, ARL14, IDUA, DGKQ, TNIP2, DOK7, HSF5, RNF43,
SEPTIN4, MTMR4, RTP1, DNAJB11, AHSG, FETUB, B3GALT1, PPM1L, OTOL1, FOXB2, SPTSSB, TBCCD1, CRYGS, UBQLN1, KCNJ3, IDNK, FIGN, ST6GAL1, UVSSA, SEC61A2, SPON2, TBR1, DHTKD1, PSMD14, PSAT1,
MIR4785, TLE1, BAZ2B, FAM20A, GCG, DPP4, IFIH1, FAP, GCA, PRKAR1A, MIR635, WIPI1, SLC16A6, ARSG, EPHB3, CDK5R2, SLC4A10, APOH, CHPF, MIR3132, ASIC4, EFCAB13, GALNT5, CYTIP, MIR4268,
WNT6, WNT10A, SNORA81, SNORA4, SNORA63, MIR1248, CDC27, PCA3, CDC42EP4, CPSF4L, MTNAP1, ACVR1, ATP5ME, HTT, MSANTD1, STXBP4, HLF, PRUNE2, MAGEF1, ZNF732, PTH2R, DES, GMPPA, SPEG, SNORA70F,
VPS13A-AS1, SNORD66, CHRD, THPO, CLCN2, FAM131A, POLR2H, FGFRL1, SLC26A1, SH3BP2, MIR4524B, MIR4524A, ABCA6, MAP2K6, ABCB6, AR, FAM193A, VPS13A, RTP4, RPL39L, PCGF3, MASP1, TUT7, ISCA1, SST,
RTP2, XIRP2, NAALADL2-AS3, NMD3, C9orf153, BCL6, LOC100131635, TANC1, CRIPAK, ABCA10, GNA14, MYL5, SLC49A3, MIR5702, DAPL1, SCN3A, CYP27A1, PRKAG3, DVL3, ABCF3, ABCC5-AS1, HTR3D, AP2M1, EIF2B5, ABCC5,
HTR3E, MAEA, SLC16A14, SLC38A11, LOC440461, SP140, MIR634, ALG3, VWA5B2, MIR1224, CAMK2N2, ECE2, VPS8, LOC729683, LIMD2, STRADA, TACO1, TANK, TRIM59, SPATA31D5P, SPATA31D4, SPATA31D3, SPATA31D1, C3orf70, MIR3131,
CRYBA2, CFAP65, IHH, LOC100129175, FEV, LINC00608, MIR375, MIR4776-2, MIR4776-1, KCNH7, BAIAP2, TMEM198, DNPEP, SLC4A3, SCN7A, ITGB3, ATG9A, MIR4439, H3P6, RFNG, PSMD12, NME2, NME1-NME2, NME1, PSMD2,
EIF4G1, MAFG, SIRT7, PYCR1, MAFG-AS1, MFSD1, RFC4, EIF4A2, MIR3919, RARRES1, GFM1, AXIN2, LXN, IQCJ, PCYT2, NPB, COG1, MYADML2, ASPSCR1, NOTUM, STRA13, SSTR2, VCF1, PARL, NHEJ1,
MAP6D1, SLC23A3, PDE6B, CCDC148-AS1, LINC02089, ECT2, KLHL41, BBS5, FASTKD1, NCEH1, SPATA16, LINC01963, ABCA9, ZFAND2B, RETREG2, LOC100507351, BARD1, ENDOV, MIR4730, CNPPD1, ABCA8, NPTX1, NYAP2, MGAT5B, ASPNAT,
SOX9, PLA2R1, PLEKHM1P1, UPP2, CHMP6, BAIAP2-DT, TBX21, TBKBP1, WDR45B, UTP18, CNOT9, LOC100130451, CEP131, NDUFAF8, TEPSIN, GH2, TCAM1P, PRR29, GH1, CSH2, ICAM2, CD79B, ABCA5, CSH1, KPNB1,
UBALD2, RGS12, AMZ2, LETM1, HNRNPK, QNG1, RMI1, MIR7-1, NPEPPS, RESP18, GKAP1, ERN1, POLN, QRICH2, LOC646736, RHBDD1, GNA13, AMZ2P1, IDH1-AS1, IDH1, PIKFYVE, TTLL4, STK36, RNF25, PLCD4,
ZNF142, BCS1L, KCNH6, ACE, CYB561, HELZ, KCNE4, TEX14, RAD51C, SCARNA16, SNHG20, HTR3C, TTC21B-AS1, LOC100506124, TTC21B, SCN1A, KPNA4, SCARNA7, USP40, AGTPBP1, MIR4316, C3orf80, IFT80, MIR15B, MIR16-2,
SP110, SMC4, CXCR1, FRMD3, FTSJ3, PSMC5, CCDC47, DDX42, SMARCD2, MAP3K3, TMEM129, SLBP, FAM53A, CPS1-IT1, MREG, P4HB, ALYREF, ARHGDIA, PPP1R27, GCGR, MCRIP1, SGSH, SLC26A11, CACNG5, FLJ45079,
MIR338, MIR1250, MIR657, MIR3065, IKZF2, LINC00674, FASN, GPBAR1, AAMP, ZNF595, PNKD, PKP4, ARPC2, CATIP, TMBIM1, MIR153-1, STK16, DNAJB2, GLB1L, ANKZF1, PTPRN, TUBA4A, TUBA4B, DCXR, RAC3,
LRRC45, OBSL1, MAP2, INHA, STK11IP, COL4A4, GPS1, DUS1L, UNC80, IL12A, ASAH2B, MYL1, GOLM1, RPE, ANAPC11, MGC16275, MSL3B, HJURP, ACADL, RPL38, KPNA2, MIR636, METTL23, SRSF2, UGT1A1,
KANSL1L, LOC100286922, ZNF385B, CCDC148, A1CF, SPHK1, WDFY1, SCG2, KLHL24, MRPL44, AP1S3, SERPINE2, FAM124B, MIR1471, COPS7B, NPPC, PDE6D, CERS6, PTMA, CFAP210, PHOSPHO2, PPIG, CERS6-AS1, DHRS9, TMEM212,
GHSR, TMEM169, TNFSF10, SLC29A3, SCN2A, MARCHF4, XRCC5, UTS2R, LOC100294362, LINC00511, B3GNT7, ARMC9, SCARNA5, SCARNA6, ATG16L1, MIR4777, SLC25A10, RNF213, PECR, MRPL12, SP100, NICOL1, NELFA, MIR943, SCARNA22,
MIR4774, ZNF750, NARF, CYBC1, MRPL10, OSBPL7, SCRN2, LRRC46, SP6, FN3K, FN3KRP, RAB40B, SLC11A1, VIL1, CTDSP1, MIR26B, USP37, TEX19, FOXK2, CD7, SECTM1, SLC28A3, LOC440173, DNER, LOC494127,
GAS1, LINC02872, LOC100506834, MIR5703, TMEM105, LINC00482, GALNT13, MIR4789, ARL16, RNF157-AS1, KIF2B, SLC38A10, ZACN, CCNYL1, EXOC7, HGS, MIR4775, FZD5, PLEKHM3, SLITRK3, HEXD, ASTN2, CSHL1, SCN4A, PRPSAP1,
ERBB4, CEP78, FOXJ1, MIR3186, ITGB6, RBMS1, ARL4C, LOC100129917, IRS1, MILR1, CRYGB, CRYGC, CRYGD, GREM2, SAG, MIR5047, MIR3064, POLG2, MIR4740, DGKD, DDX5, MFSD11, CRYGA, TRIP12, CTSL3P,
SNORD104, SNORA50C, LOC100507443, CTSL, PEX5L, LOC400620, DCAF7, TSPAN10, PDE6G, OXLD1, CCDC137, RNF157, ACAP2, CUL3, LANCL1, AANAT, TGFBR1, YEATS2, CXCR2, SERPINI2, ABCA12, ALG2, SEC61B, CPS1, SMARCAL1,
DNAI2, FN1, TTYH2, STK39, GALNT3, COL15A1, RGS9, SNORD98, TRIM47, TBCD, TRIM65, MRPL38, TET1, UNC13D, WBP2, LINC00607, SPP2, FBF1, VWC2L-IT1, GPRC5C, MFF, MME, KIF19, GPR142, BTBD17,
SCHIP1, IQCJ-SCHIP1, PID1, NAA35, CXCR2P1, ST6GALNAC1, RUFY4, PLD1, ZNF510, ABCA11P, JMJD6, MCCC1, DCUN1D1, ATP11B, HID1, CDR2L, LOC151475, B3GNT5, ATP5PD, MRPL58, OTOP3, OTOP2, LAMP3, CAB39, MIR605,
LOC389765, SNORD1A, SNORD1B, ST6GALNAC2, CD300E, PSMD1, HTR2B, KCTD2, C2orf72, FDXR, KLHL6, CD300C, LINC00471, LPP-AS2, FLJ42393, SPC25, NUCLEOLIN, G6PC2, NMUR1, SNORD82, SNORA75, SNORD20, NOSTRIN, ABCB11, ARHGAP27P1,
SMG8, MIR5001, EIF4E2, LOC151484, GPR55, ANP32B, TNP1, SPATA3, SPATA3-AS1, SNORC, MBTD1, NEU2, INPP5D, NGEF, IGFBP2, RPL37A, PPM1E, IGFBP5, LINC00673, FBXO36, DAPK1, CACNG4, KCNJ2-AS1, KCNJ2, UBE2O,
AGFG1, USP13, MRPL47, NDUFB5, ACTL6A, SLC19A4P, SOCS3, CCL20, ITM2C, GALR2, METTL21A, CREB1, NOL11, SNORA38B, LRRC77P, USH1G, DNAJB3P, LOC441454, MFN1, GNB4, ZNF639, UGT1A3, SLC39A11, TEX44, KIFBP,
DDX21, PECAM1, DDX50, CA4, CD300A, CEP95, CD300LB, DTHD1, SPATA31E1, CTSLP8, LOC392364, EIF4A3, GAA, CSTF2T, LOC200726, TSPAN14, TTC14, KCNMB3, CCDC39, MIR3130-1, MDH1B, MIR3130-2, ACTG1, FASTKD2, CPO,
GALNT12, ZBBX, SPHKAP, DYTN, CACNG1, PRCD, CYGB, SGPP2, PDCD10, SNORD1C, SNHG16, ATIC, RHBDF2, NAT9, GRIN2C, SLC38A12, LINC01192, SEC14L1, HABP4, NPLOC4, DNA2, CDK3, C17orf58, SLC25A16, BPTF,
ANKS6, VWC2L, STK32B, JPT1, NT5C, ARMC7, LOC100507537, HRG, SLC16A5, TEX2, MXRA7, SLC33A1, ARAP2, SP2, CDK5RAP3, RPL22L1, PNPO, PRR15L, MBD5, EIF5A2, MIR152, SCARNA20, COPZ2, TBX2, TBC1D3P2,
NTRK2, CARD14, TDRD7, TMOD1, CD300LD-AS1, CD300LD, COBLL1, LINC00469, NSD2, LRP2, MIR4739, S1PR3, MIR301A, PRR11, MIR454, SKA2, LOC441455, LOC286359, PRXL2C, SGMS1, COL4A3, EPHA4, MIR4797, DLG1-AS1, ZNF782,
LOC100132781, OGFOD3, TIGD1, HEMGN, TRMO, XPA, NCBP1, TRIM14, NANS, SPIN1, SUMO2, NUP85, FOXE1, SERPINI1, LINC02875, SRP68, GMPS, MIR1203, SNX11, NACA2, LOC286238, NXNL2, MIR4289, SYNGR2, KCNJ16,
TK1, AFMID, IL40, BIRC5, TMEM235, TMC6, TMC8, LINC01501, SHOX2, TNS1, RSRC1, MIR4729, DIRAS2, SLC19A3, YPEL2, GDPD1, PTTG2, MIR551B, PLCH1, CHCT1, CCAR1, GOLIM4, FADS6, MIR4290, LOC286370,
LGALS3BP, CANT1, TNRC6C, ENGASE, TMEFF1, CAVIN4, UGT1A9, UGT1A4, UGT1A5, UGT1A6, UGT1A7, UGT1A10, CKS2, MIR3153, SECISBP2, EEF1B2, SNORA41, SNORD51, PAK2, SENP5, CEP19, ZMAT3, SCN9A, SPATA31C2, PIGX,
CMKLR2, MELTF-AS1, SHC3, CDK20, SMURF2, ZDBF2, PTRH2, MARCHF10, ADAM23, SSR3, SH2D4B, BCHE, FARSB, DHX40, MIR2355, LGI2, MIR3615, NHERF1, CD300LF, SEPSECS, SEPSECS-DT, KCNAB1-AS2, RAB37, MIR4737, CCDC149,
RNFT1, HERC4, SIRT1, TBC1D3P1-DHX40P1, TANC2, WFDC21P, LOC653653, WDR49, KCNAB1-AS1, FSCN2, FGFR3, DNAJC19, FAAP100, KLF7, TACC3, FXR1, CDC14B, ZNF367, MIR569, PBLD, HNRNPH3, ATOH7, MSANTD3, RUFY2, MIR548F2,
LOC158434, KCNAB1, ACKR3, ACSL3, TBL1XR1, LINC00475, LOC100128076, HSD17B3, NDUFS1, SLC35D2, IARS1, PGCKA1, TEN1-CDK3, TEN1, INO80D, PGS1, SNORA84, MIR3651, DHX15, ACOX1, SPTLC1, UGT1A8, ECEL1, EVPL, ALPI,
MIR4738, UNK, CPLX1, SLC71A3P, SEMA4D, H3-3B, SMIM20, ZNF718, PSAP, VSIR, PRKCA, CBX1, NFE2L1, CTSV, UNQ6494, GAS2L1P2, KIF27, CHRNG, CHRND, PRSS56, ENPP7, SNHG33, MCF2L2, TSTD2, CCDC180,
MIR573, SDK2, MIR4275, LOC100505912, SGPL1, PCBD1, UNC5B-AS1, UNC5B, PPARGC1A, INTS2, BDH1, TBC1D19, STIM2, STX17, LPP, TRPM8, C1QTNF1-AS1, C1QTNF1, MOGAT1, ERP44, PCYT1A, LINC00885, TM4SF19, DYNLT2B, TM4SF19-DYNLT2B,
SLC51A, MSANTD3-TMEFF1, ZDHHC19, PI4K2B, TBX4, GGA3, MRPS7, LOC100287042, MIF4GD, TPRG1-AS2, TPRG1, NFIL3, FYTTD1, GADD45G, STX17-AS1, MIR3910-1, MIR3910-2, NOL8, LOC100129316, PGM2, RELL1, MELTF, PITPNC1, MLF1, RNF168,
UBXN7, TBC1D1, PRF1, SMCO1, COL13A1, WDR53, SRGN, AUH, SPOCK2, TEX10, DNAJB12, HEATR6, OMD, TIPARP-AS1, TIPARP, STOX1, TBC1D2, NRROS, CYP20A1, ANAPC16, ZBTB18, DESI2, CLTC, NCBP2AS2, ICOS,
NCBP2, CARF, CORO2A, CD28, CTLA4, PIGZ, GALK1, SOD3, LINC00092, MIR1537, SLC2A2, TNIK, CA10, LOC158435, DRC11, MIR3123, GBX2, MBL2, GCSHP3, DNAH17, ADSS2, CCKAR, DYDC2, DYDC1, RBPJ,
MAT1A, SEL1L3, EFHD1, FLJ46066, RPS7P5, SOX2, SOX2-OT, MIR4801, SPAG9, C10orf105, RPS6KB1, EFCAB3, PPM1D, CDH23, NWD2, LINC01347, ANXA2P3, LOC100499484, SUGT1P4-STRA6LP-CCDC180, CBX8, CBX2, ASB1, ADGRA3, FNDC3B, PA2G4P4,
LINC00886, LINC00578, ACSF2, RSAD1, CHAD, CACNA1G-AS1, EPN3, MYCBPAP, SPATA20, MIR4670, GBA3, KCNIP4-IT1, VPS26A, TBATA, MED13, ANAPC4, SLC66A1LP, PTX3, LRCH3, MICU1, TIMP2, CEP295NL, QTGAL, LRRC59, LINC01014,
METRNL, MRC2, MIR922, BRIP1, ZCCHC24, PPIF, ZMIZ1-AS1, PRXL2A, CCDC57, DAW1, SLC25A19, MRPL27, EME1, CHST3, APPBP2, SLC7A14, ERO1B, IFT54, NID1, CBX4, GPR137B, ZP4, LOC100130331, RPL35A, RAPH1,
DDIT4, FH, ASCC1, ABI2, MIR3678, MAP1LC3C, CCDC140, LGALS8-AS1, ITGB4, SAP30BP, ERLN, MYPN, LOC100507346, LOC284080, EGFEM1P, ERCC6L2-AS1, ZCCHC4, ASB18, GABBR2, SLC34A2, EXO1, SMIM5, RECQL5, AGAP1, GGPS1,
B3GALNT2, TBCE, KCNMB2, LOC100128361, USP32, ANKRD19P, BICD2, GNG4, IPPK, MIR10A, HOXB4, HOXB5, LINC01107, CEP112, LINC01139, MIR4676, RUBCN, ANKRD40, LUC7L3, ABCC3, WFIKKN2, TLK2, SUPV3L1, HK1, CCNL1,
HKDC1, LINC00881, LINC00880, VEPH1, RBM44, LRRFIP1, TACR2, USP36, STAT1, CSNK1D, SH3BP4, SPMIP3, TYSND1, AIFM2, SAR1A, MACROH2A2, LINC00856, DIRC3, AGAP6, XYLT2, CLDN11, HEATR1, SLC16A3, COL6A3, LYST,
GRB2, ASPN, TSEN54, CASKIN2, TMEM94, MISO1, LMLN, WDR12, PAX3, CATSPERE, CCDC40, ROR2, VCL, SKIL, VMP1, KCNJ13, NBEAL1, PLAU, C10orf55, OGN, PRKCI, MIR4677, ERCC6L2, DNAJC12, PLD5,
ZNF484, ITGA3, CHML, OPN3, METTL2A, RAMP1, FGD3, TOB1-AS1, TOB1, WNK2, LOC642361, NINJ1, NEMP2, SUSD3, CARD19, HOXB1, MLPH, AP3M1, NABP1, HOXB-AS3, HOXB8, HOXB6, HOXB7, MIR196A1, HOXB9,
HOXB2, HOXB3, NEUROG3, FAM241B, LOC643387, HES6, PLA2G12B, OIT3, MFSD6, MIR21, GLS, PER2, ZMIZ1, LEKR1, INPP1, ACTN2, LOC339529, NRP2, CHRM3, KCNMA1, MIR2278, LOC151174, ILKAP, PALD1, PRLH,
RAB17, DRC8, STAT4, TNK2, ANKAR, DLG5-AS1, HOXB13, PRAC2, PRAC1, MIR3185, RPS24, POLR3A, INVS, FBP1, FBP2, DLG5, NR4A3, WDR64, DKK1, PRKG1-AS1, NODAL, LRRC20, EIF4EBP2, COPS8, DLX3,
DLX4, TTLL6, CALCOCO2, GIP, ATP5MC1, SNF8, UBE2Z, HNRNPU, COX20, IGF2BP1, DRC9, TMEM92, MTR, ESPNL, MIR4291, KMO, LINC00857, LGALS8, KIF26B, UBE2F, EDARADD, NRBF2, GIGYF2, GPR160, SAMD7,
LOC100128164, SEC62, LRRIQ4, ECD, NUDT13, FAM149B1, P4HA1, MRPS16, MSS51, DNAJC9, DNAJC9-AS1, ANXA7, CFAP70, SCLY, UBE2F-SCLY, MIR3074, MIR24-1, MIR27B, MIR23B, LRRTM3, PHOSPHO1, FLJ40194, GNGT2, ABI3, B4GALNT2,
KLHL30, FAM120AOS, ANKRD18DP, FAM120A2P, MYO15B, ZNF669, LINC02897, ZNF670, JMJD1C-AS1, MIR1296, LLGL2, CAVIN2, FAM133CP, TMEM254, TMEM254-AS1, OSGEPL1, ORMDL1, FZD7, PMS1, ASNSD1, SLC40A1, MIR1270, MCU, PCGEM1, ECM2,
SUMO1, CWC22, KCTD18, ZNF503-AS2, ZNF503, ANXA11, ZNF503-AS1, ALPG, NPFFR1, PPA1, COMTD1, VDAC2, MIR4753, GLUD1P3, BMS1P4, ORC2, SAMD14, SGCA, H1-9P, PPP1R9B, COL1A1, NIF3L1, OR2L1P, OR2L5, MIR3924,
ORM1, OR2AK2, RTKN2, NUTM2F, DIS3L2, TMEM26, ZNF169, NLGN1, BARX1, CDK1, PTPDC1, FAM120A, BCAS3, CYTH1, PHC3, ARID5B, LRRC31, LRRC34, ZNF496, VN1R5, NLRP3, OR2B11, PDK2, TRIM37, PPP3CB,
USP54, OR2C3, GCSAML-AS1, OR2W5, OR2G3, GCSAML, OR2G2, MIR4437, APOD, FANCC, NAB1, ZNF826P, UBE2D1, TFAM, CISD1, IPMK, HIBCH, SDCCAG8, MYO1B, TBC1D16, MIR3916, TSPAN15, CCDC6, LINC01553, CHCHD1,
POFUT4, SEC24C, TMEFF2, REEP3, AGAP5, MYOZ1, SYNPO2L, CACNA1G, MIR1258, NGFR, MBL1P, SFTPD, SGO2, LOC100288974, RHOBTB1, CASP8, FLACC1, OR2L3, OR2L2, SNORD70, OR2T4, OR2M1P, OR2T33, OR2M7, OR14C36,
OR2T12, OR2M2, OR2M4, OR2M3, OR2M5, PVALEF, MRLN, ECEL1P2, SLC16A9, OR11L1, OR14A16, OR2W3, OR1C1, TRIM58, PHYHIPL, AOX1, SEPTIN9, ARID4B, LINC01341, OR13G1, OR6F1, RGS7, CLK1, PPIL3, PLAC9,
EGR2, ADO, LOC255654, MIRLET7F1, MIRLET7A1, MIRLET7D, LINC02603, PCDH7, ZNF652, ZNF695, SPATS2L, MYNN, TERC, ACTRT3, NEUROD1, ITGA4, AKAP19, NCAPG, DCAF16, LOC100507140, BZW1, AOX2P, CABCOCO1, TMEM236, JMJD1C,
OR2T27, PHB1, MED28, FAM184B, ZSWIM8-AS1, NDST2, ZSWIM8, WDR75, ZNF124, FAM13C, NUP35, DUSP19, TMEM237, ALS2, ZNF670-ZNF695, DUSP29, DUSP13B, ZWINT, KAT6B, NXPH3, TUBD1, SNORD11, SNORD11B, STRADB, TRAK2,
LOC100132077, OR2T6, TP63, OR2L8, OR2T8, CAMK2G, SCCPDH, CASP10, TFB2M, PPP1R1C, ITPRID2, SAMD8, DNAJC10, FRZB, OR2T1, NCKAP1, COL3A1, MIR3606, MIR1245A, MIR1245B, PHF2, RASGRP2, GNAQ, MSTN, LCORL,
TAC4, KAT7, FLJ45513, MIR1225, TFPI, ZNF692, ZNF672, MIR3124, SH3BP5L, PGBD2, PKD1, NOP58, MPP4, CDK15, AHCTF1, OR14I1, FAM117B, PPP1R2, SPOP, SLC35B1, PDE1A, SKAP1, CNST, SLC71A2, CFLAR-AS1,
MTRNR2L5, NDUFB3, CFLAR, SNORA64, SNHG9, SNORA10, SNORA78, RPS2, MSRB1, RPL3L, NDUFB10, ZNF598, GFER, NHERF2, NPW, SYNGR3, NTHL1, TBL3, NOXO1, RNF151, HS3ST6, FAHD1, LINC00254, DIRC1, MEIOB,
LY75, AOPEP, SATB2-AS1, MAIP1, TYW5, LY75-CD302, C2orf69, FTCDNL1, CERKL, ZNF518B, ANK3, FBXO45, MIR3129, LYPD8, AKT3, HYCC2, NRXN2, BICC1, OR2L13, CATSPERT, FAM117A, ZNF804A, CALCRL, SATB2, SF1,
PYGM, ZSWIM2, C2orf80, TSC2, MIR561, LCE1D, UBE2E3, SFTPA2, MIR572, HS3ST1, CLNK, ICA1L, PRAMEF10, PRAMEF4, G6PC3, TMEM101, NAGS, LSM12, COL5A2, CENPP, ADK, SI, PRKG1, ZNF365, CD300LG,
FAM215A, FSIP2, PPY, PGAP1, SLIT2-IT1, FAM171B, PYY, MIR2117, HDHD2, LAP3, IER3IP1, ATP5F1A, TFRC, ZC3H15, DLG1, MEN1, MAP4K2, ARK2N, HAUS1, PIAS2, C2orf66, MIR218-1, PACRGL, BAHCC1, GULP1,
CTNNA3, ELOA3BP, ELOA2, ELOA3DP, ELOA3P, CCDC150, LOC100130452, KATNAL2, MARS2, ARK2C, MPP2

Low copy number (2828):
ADAMTSL2, SCAF8, POLR1HASP, CD46, PPP1R14C, CYP2A7, CRYBB2, FBLN1, HADHA, GAREM2, LIPM, LOC100130238, SNORA49, EP400P1, DDX51, GALNT9, NOC4L, SPATS1, NFKBIE, MIR4642, MIR4647, SLC35B2, TMEM151B, HSP90AB1, SLC29A1,
IL1R2, IL36R, ICA1, MRPL14, TMEM63B, MYO16, CENPO, PTRHD1, RAB10, KIF3C, PFN4, TP53I3, FKBP1B, SF3B6, WDCP, ITSN2, MFSD2B, SFSWAP, MMP17, RAN, ENPP5, GLYATL3, RHAG, C6orf141, PLA2G7,
ANKRD66, SLC25A27, TDRD6, ENPP4, PGK2, CRISP3, CRISP2, FBXO9, GSTA3, TFAP2D, LOC730101, GSTA7P, EFHC1, PAQR8, MCM3, IL17F, IL17A, MIR206, MIR133B, MMUT, GRAPL, DPF1, KCNK6, YIF1B, C19orf33,
CATSPERG, PPP1R14A, SPINT2, LRCOL1, PUS1, EP400, CDC5L, DRC5, IL1R1, CAPN11, LINC03040, VEGFA, GTPBP2, MAD2L1BP, RSPH9, MRPS18A, P2RX2, DEFB133, DEFB114, DEFB112, DEFB113, DEFB110, CRISP1, TJAP1, LRRC73,
DLK2, POLR1C, YIPF3, DNPH1, XPO5, TTBK1, ZNF318, SLC22A7, CRIP3, POLH, GFRAL, ADGRF5, MIR1301, GSTA4, DTNB, ADCY3, TFAP2B, FAM228A, UBXN2A, LINC01257, GCM1, STX2, CENPQ, MEP1A, CILK1,
ADGRF4, GSTA5, ZNF26, FBRSL1, ULK1, USP20, MIR5685, ELOVL5, RPS16P5, AARS2, HCRTR2, MAP4K4, POMC, DNAJC27, GUCA1B, MRPS10, TBCC, ATP6V0CP3, BICRAL, PEX39, RPL7L1, KLHDC3, GNMT, CNPY3, PTCRA,
MEA1, RRP36, PPP2R5D, PEX6, CUL7, MRPL2, PTK7, SRF, KLC4, TCTN2, TRAM2, MIR4641, PGC, FRS3, TOMM6, PRICKLE4, ASXL2, ZNF84, ZNF140, CYP2A6, APOB, FAM228B, GDF7, ERBB2, OPN5,
ADGRF2P, CYP39A1, ADGRF1, KLHL31, LRRC1, TDRG1, APOBEC2, OARD1, TSPO2, TREML1, TREM2, TREML3P, TREML5P, TREML4, TREM1, NCR2, TREML2, ITPRIP, TNR, LINC01512, MIR586, PRR5, GUCA1A, UBR2, PRPH2,
CUL9, SNRNP35, RILPL1, MIR3908, TMED2, DDX55, RILPL2, KMT5A, CDK2AP1, MTRFR, TAF8, NCOA1, GSTA1, BYSL, MED20, FOXP4, TFEB, FANCE, CLPSL2, RPL10A, ZNF76, DEF6, LDAH, TMEM14A, GUSBP4,
ZNF10, LOC645949, ATAD2B, ZNF605, BAG2, RAB23, TNFRSF21, RUNX2, KCNK16, BEND6, TEAD3, SACK1B, FZD10, FZD10-AS1, NFYA, UNC5CL, LINC00951, DNMT3A, EFR3B, ATP6V0A2, EIF2B1, MIR4304, ARL6IP4, OGFOD2, PITPNM2,
LOC100507091, MPHOSPH9, SRPK1, LHFPL5, MOCS1, USP49, CLPS, SCUBE3, MIR5690, ARMC12, ALX1, TSPAN19, SLC6A15, PIWIL1, CLPSL1, ZNF451, KIAA1586, PKHD1, KCNK17, MAPK13, PTCHD4, TULP1, PGAM5, LOC100190940, COL21A1
